# embryonic cleavage (GO:0040016)

Organism: Danio rerio
Source: FishEnrichr library GO Biological Process GeneRIF Predicted zscore
Set type: genes predicted for the term from their co-expression with genes already linked to it

Genes (78):
elavl1a, smo, ddx4, plxnb2a.1, her1, fermt2, brd2a, ccnd1, slc43a1a, ncaph, fbl, ror2, sox3, ccne1, cyp26a1, pou5f3, ssrp1a, snai1a, sall4, fgfr1a, rac1a, hdac1, arf1, ctcf, vox,
ctnna1, plrg1, tp53, itga5, smarca4a, sox19a, pcna, rarab, esco2, yap1, foxh1, hcfc1a, slc16a1b, eif4ebp3l, stm, her7, gdf3, id1, metap2b, cxcr4a, ttk, vgll4l, mych, nipblb, etv4,
wls, ddx39ab, ephb4b, sfrp1a, wnt5b, mapk14a, gspt1l, gpc4, sox11b, snu13b, tor1, dvl2, sae1, tdgf1, tbx16, ddx27, apela, sp5l, asb11, ajuba, amotl2a, cdt1, akap12b, pip5k1aa, ezh2,
ryk, ehd1b, dkc1
